Organism: Homo sapiens
Source: Harmonizome dataset GeneSigDB Published Gene Signatures
Set type: PubMedID
Association: gene-PubMedID associations by PubMedID of publication reporting gene signature
Measurement: association by data aggregation

Genes (110):
ACOX1 ACSL1 ADARB1 ADD3 AKT1 APOH AREG ARF6 ARL4D ATP1A1 AZGP1 CCN1 CCNO CD44 CD53 CD59 CD9 CHKA CITED2 CKAP4 CNTN1 CSTF3 CTNNA1 DPYSL2 DUSP5
EEA1 EIF4A3 ELL2 EPAS1 FCHSD2 FKBP5 FOXO1 GATA3 GRN HGF HIF1A HSD11B2 IER2 IFIT1 IGFBP5 IL1R1 INSR INTS7 JADE2 JDP2 KAT14 KLF4 LMTK2 MAN1A1 MPHOSPH10
MPZL1 MT1B MT1F MT1G MT1X MYT1 NAP1L4 NDRG1 NFKBIA NHSL3 NKTR NPEPPS NPTX1 NPY1R NRIP1 OARD1 P2RY6 PDPK1 PIM2 PRKAB2 PTPRJ QSOX1 RAB11FIP5 RBBP8 RBM4
RCAN1 RGS22 RHOBTB2 RPS6KA2 S100A1 SCRN1 SEMA3C SEMA6C SENP3 SHB SLC11A2 SLC2A1 SLC7A1 SMCHD1 SOD2 SOX9 SPRYD7 SSX2IP ST3GAL4 STARD13 SUPT7L SVEP1 TBX2 TGFB3 THRA
TRAF5 TSC22D3 TSR2 UGT8 USP46 VCL VDR WDR46 WT1 ZBTB5

Gene set: 15976005-Table2
Study: PMID:15976005
Link: http://genesigdb.org/genesigdb/signaturedetail.jsp?signatureId=15976005-Table2
